Transcription factor: ZNF559 (zinc finger protein 559)
Organism: Homo sapiens
Source: ChEA3 tissue library, prostate
Content: genes co-expressed with the factor in samples of this tissue

Co-expressed genes (300):
ZNF780B, ZNF528, ZNF493, ZFP14, ZNF559-ZNF177, GK5, ZNF708, ZNF667, ZNF621, ZNF418, NAIP, PIAS2, ZNF320, MBD5, ZNF431, SCAI, NKTR, ZNF224, ZNF587, N4BP2L2, SMAD2, RP11-124L9.2, ZNF606, ZNF417, ZNF780A,
PLCB1, ICA1L, ZNF440, ZNF280D, ZNF562, ZNF43, GRK3, SHPRH, AMN1, GCC2, DPY19L3, ZNF721, SLX4IP, PLEKHA5, ZNF841, ZNF233, TTC3, ALG13, TAB3, ZNF814, ZNF587B, BRWD1, HOOK3, KATNAL2, KRABD5,
ZNF891, ZNF546, HERC2P9, ZNF33B, ZNF568, ZKSCAN1, LRP2BP, KANSL1L, CPLANE1, ZNF268, TNRC6B, BLTP1, TEX9, ZNF333, ZNF506, ZDHHC21, RP11-1023L17.1, ZNF445, MPDZ, DLEU1, DMAC2L, RP11-226E21.4, ABCA5, CCDC125, MPV17L,
ZNF529, POU5F2, FAM241A, PHC3, TET2, TRIM13, SECISBP2, GOLGB1, TXLNGY, ZNF44, ZNF782, ZNF426, GUSBP2, PCMTD1, ZNF483, CFAP70, ZNF549, ZNF552, FAM47E, FAM227A, HIBCH, ZNF470, SENP6, NPHP3, CC2D2A,
CHD6, ABRAXAS1, ZNF141, TVP23C, BBIP1, ZNF704, ZNF283, GARNL3, ARHGEF38, FSIP2, ORC4, CATSPER2, ADGRV1, THUMPD1, ARID1B, DCAF16, ATM, ZMAT1, ANKRD36, ZNF382, YPEL1, OGT, PARP11, NOPCHAP1, MYO9A,
LONP2, FNTA, DDX17, TRNT1, ATAD2B, NAPG, ZNF844, TBCK, GPR155, ZNF84, ZNF10, INTS6, RPAP2, UBN2, NHLRC3, HACE1, SLC25A27, CEP43, PCBD2, C8orf34, ATP9B, ATG2B, HLA-DQA1, MDM4, ZNF235,
FRK, FBXO25, B4GALNT2, ATF7IP, UTRN, ZNF793, BLOC1S6, GTF2IRD2, NEDD4, POLI, MON2, MIPOL1, PIK3C3, ARHGEF9, ZNF160, AHI1, LONRF2, PIKFYVE, SPICE1, FBXL20, ATXN3, SBF2, CLASP2, RGPD6, ALG11,
PUS7L, ZNF790, FGF13, CFAP69, ZNF776, OPHN1, SYNJ2BP, ZNF577, ZNF429, MTMR10, MRTFB, ZNF26, ENOSF1, ARL17B, SMARCA2, CLN5, SLC25A16, ZNF557, ZFYVE16, TIGD1, ZNF439, KPNA5, ZNF91, RBM39, ZBTB37,
CTD-2245F17.3, ZNF737, FAM221A, VPS13C, ZNF773, ZNF808, MED28, ERVW-1, ZNF611, ZBTB25, STX17, RPAIN, WDPCP, REV3L, ZNF875, ZNF880, ZSCAN30, ZNF850, CFLAR, ABCA9, USF3, AGO3, CSPG4P12, TTC14, MAPKAPK5,
ATP8A1, SLC35A3, ZNF200, ZNF432, ZNF519, EIF2AK2, TMEM192, ZNF33A, BCLAF3, AC092881.1, SFT2D2, SPEF2, L3MBTL1, PCCA, ZNF347, ZNF675, INO80D, TARBP1, MSI2, UNC5C, ZNF37BP, CFAP44, TRIM52, C12orf76, ZBTB20,
ZNF181, BICD1, TOGARAM1, ZNF83, ABCA6, LRCH3, DNAL1, CEP112, CRYBB2P1, TYW5, TUT7, CBFA2T2, ZNF507, ARHGAP28, ZNF197, AC074141.3, ETFBKMT, N4BP2, DNAJC10, TMEM45A, UGGT2, TCTN1, CARD8, EPC1, RP11-455G16.1,
LPP, BAZ2B, CEP290, KIAA0825, ACADSB, ZNF37A, SLC60A2, ZNF85, USP34, KIR3DX1, DAAM1, ZNF226, PAPPA, TMEM212, ANKS1B, NXNL2, WTIP, CARF, BIRC6, PLEKHM3, ZNF765, MAGI1, MTRFR, ZNF670-ZNF695, FARP1
